microRNA set: negative regulation of transcription from RNA polymerase II promoter in response to hypoxia (GO:0061428)
Species: Homo sapiens
Database: miEAA, GO Annotations indirect mature

microRNAs (92):
- hsa-let-7a-2-3p
- hsa-let-7c-3p
- hsa-let-7g-3p
- hsa-miR-101-3p
- hsa-miR-103a-3p
- hsa-miR-122-5p
- hsa-miR-1248
- hsa-miR-1285-3p
- hsa-miR-1303
- hsa-miR-1304-3p
- hsa-miR-155-5p
- hsa-miR-182-5p
- hsa-miR-192-3p
- hsa-miR-193b-5p
- hsa-miR-196a-3p
- hsa-miR-21-5p
- hsa-miR-2276-3p
- hsa-miR-23b-3p
- hsa-miR-24-3p
- hsa-miR-29a-3p
- hsa-miR-29b-3p
- hsa-miR-29c-3p
- hsa-miR-302a-5p
- hsa-miR-3065-3p
- hsa-miR-3121-3p
- hsa-miR-3148
- hsa-miR-3152-3p
- hsa-miR-3187-5p
- hsa-miR-335-5p
- hsa-miR-3672
- hsa-miR-371a-5p
- hsa-miR-371b-5p
- hsa-miR-372-5p
- hsa-miR-373-5p
- hsa-miR-383-3p
- hsa-miR-3976
- hsa-miR-4282
- hsa-miR-4297
- hsa-miR-4470
- hsa-miR-4485-5p
- hsa-miR-4524b-3p
- hsa-miR-4635
- hsa-miR-4662a-5p
- hsa-miR-4742-3p
- hsa-miR-4796-3p
- hsa-miR-4797-5p
- hsa-miR-483-5p
- hsa-miR-489-3p
- hsa-miR-493-3p
- hsa-miR-493-5p
- hsa-miR-496
- hsa-miR-508-5p
- hsa-miR-510-5p
- hsa-miR-512-5p
- hsa-miR-5189-5p
- hsa-miR-526b-5p
- hsa-miR-532-5p
- hsa-miR-548aa
- hsa-miR-548ap-3p
- hsa-miR-548as-3p
- hsa-miR-548at-3p
- hsa-miR-548ay-3p
- hsa-miR-548az-5p
- hsa-miR-548t-3p
- hsa-miR-548t-5p
- hsa-miR-5581-5p
- hsa-miR-578
- hsa-miR-590-3p
- hsa-miR-612
- hsa-miR-6126
- hsa-miR-616-5p
- hsa-miR-633
- hsa-miR-6512-3p
- hsa-miR-661
- hsa-miR-6720-5p
- hsa-miR-6736-3p
- hsa-miR-6787-3p
- hsa-miR-6802-3p
- hsa-miR-6849-3p
- hsa-miR-6860
- hsa-miR-6864-3p
- hsa-miR-6864-5p
- hsa-miR-6880-3p
- hsa-miR-6882-5p
- hsa-miR-6890-3p
- hsa-miR-7-5p
- hsa-miR-759
- hsa-miR-766-3p
- hsa-miR-767-5p
- hsa-miR-873-3p
- hsa-miR-885-3p
- hsa-miR-939-3p
